# LNCAP

Organism: Homo sapiens
Source: Enrichr library NCI-60 Cancer Cell Lines
Set type: genes highly expressed in a cancer cell line relative to other lines
Resource: http://biogps.org/downloads/

Genes (429):
ALDH6A1, AGPAT3, MAGEF1, BBS4, ACACA, NVL, MAZ, PRKAA1, PDCD4, RDH11, ADAM7, TIMM8B, FRAT2, FAXDC2, SPTBN5, LOC100294102, GCG, LIFR, FAM53C, ZNF239, CDC42BPA, PAPSS1, MPHOSPH6, HSD11B2, SCP2,
ZNF672, STK39, AMACR, PLPPR1, GMPPB, MCTP2, ZER1, ABCB6, MID2, CRYBG1, OXCT2, OAZ3, SECISBP2L, GALT, GSTA3, PODXL2, FOXA1, AP3S2, ABHD2, FECH, MRPL20, SLC37A1, C11orf71, DGKB, ADRA2A,
ZBTB10, DHX29, RAB3A, FAAH, SRCAP, IGF2-AS, CPT1A, PPM1A, MTF1, PRKACB, ST7, IP6K2, NKX3-1, ZNF75D, CYB5A, THTPA, AKAP13, LOC729991, H2AC13, TM7SF2, TAF1C, PDLIM5, ASPHD1, RMND5A, HACD2,
ERCC4, TMEM33, CAB39L, GRSF1, NECAB3, RBBP9, APRT, UGT2B17, MRPL42, PLPP1, UAP1, MYL5, LINC03124, SH3BGRL, ZNHIT2, U2AF2, DMAC2L, ARHGEF26, PRKD1, CLCN2, CCDC186, PRUNE2, ANGEL2, STEAP1, TBC1D30,
SPON2, FAM110B, DCAF6, C1orf116, TLE3, CYP2C19, SRSF8, TACR1, GSR, ST20, CNDP2, ZNF606, EPM2AIP1, MARCHF2, HPR, EHF, EPHA3, ATXN7L3B, NEDD4L, DFFB, SCAMP1, CYP2C9, TFPI, CDH12, MAOA,
DCAF11, GATA2, PTGFR, FH, RPL13A, FAM13A, ANKEF1, GASK1B, NEK9, HOMER2, TRIM36, ANK3, PLEKHB1, CDK19, LRP3, LDB1, KCNJ3, CYP11A1, MAP9, MEAF6, EIF4EBP2, FKBP5, KDM6A, ELK4, CNTLN,
HMGCR, HERC3, SMCHD1, ESRP2, GP2, APEH, GULP1, CELP, ABCC4, CENPN, UBFD1, CCDC121, CNOT4, MVK, CEL, CDIP1, LRBA, TRAFD1, FOLH1, SNHG14, TSPYL4, ISCA1, FAM234B, ELOVL2, PASK,
APC, TNFRSF10C, EPN3, ABO, USP9Y, NAAA, HEBP2, PIGO, SLC22A3, TCTA, ACSL3, DLAT, HOOK2, ELL2, BRF1, L3MBTL1, DBT, PIGP, CACFD1, MPZL1, FOLH1B, ZFX, MYO6, MMACHC, SLC25A10,
KLHL20, ST3GAL1, ARG2, TLE6, ECHDC2, GCFC2, SESN1, UBIAD1, CYP39A1, LIMCH1, MXD4, APBA2, RPL3, ATP6V1A, ALOX15, MB, NAPG, LAMTOR2, ZFY, ZBBX, MCCC1, FOXRED2, CHPT1, DMXL1, ANKRD17,
RAI1, OR7E47P, TRH, H2BC21, SMPDL3B, KIF5B, CERS6, THRAP3, KRR1, AMD1, PDHX, GMFB, SPRY1, MCM3AP-AS1, MPC2, PIK3R2, PEX10, SIL1, GUF1, IVD, EDA, PSD4, PLXNB2, RANBP2, HMGCS2,
CCNH, THNSL2, PAX1, SRP19, SELENBP1, DLC1, LARS2, SIRT5, KLK3, DOLK, TUBB7P, RWDD2A, HIF3A, ACADSB, RPS6KA6, NSD1, H4C8, ARHGAP6, ZSCAN2, HOXB13, MTARC2, DHRS7, COX7C, GIGYF2, CDK14,
ARL3, TRIM68, EPHA7, PHACTR2, NDUFAF3, TP53TG1, NDUFS2, GAMT, NAP1L2, PIK3R1, KCNN2, PSKH1, SLC4A4, SETBP1, DDC, ZBTB16, PAX9, FANCF, TBC1D9, HMGCS1, DEGS1, ETV1, DHODH, TMEM184C, TOB1,
FAM174C, ARG1, KAT6A, EID1, SYT2, MANEA, NPC1, NCOA2, TBX3, ECHDC3, NUDT2, TMEM168, CFAP69, MTERF4, POLR3B, TRIM23, KIF25-AS1, CBX6, HLCS, MIPEP, TP53TG5, EPPK1, ENTPD4, ZNF764, SCNN1B,
HMGN5, TPD52, CPT2, KDM5D, PHF8, MID1IP1, SLC25A38, PPP3CA, PCNX2, ACADS, TARP, NDUFAF1, ITGAX, PCCB, LPCAT3, EPB41L4B, FAM162A, ELL, PDE9A, AOC2, STBD1, LRRC41, SLC9A2, ZRSR2P1, ARHGAP28,
CPB1, PKP3, ROGDI, UGT2B15, ROBO4, STXBP5L, SMCO4, EHMT1, CCNG2, GRHL2, TTTY15, FBXO28, GTF2E1, CHRM3, AR, PIK3R3, EFNA5, GTF2A1, ADGRG6, PFKFB2, PART1, PPP1R10, PPP2R2A, H3C10, KLK2,
PRRG4, SLC24A2, TTC12, CDC42SE1, GSTA1, ENDOD1, GUCY1A1, MKLN1, OGA, PHKG2, SLC30A4, PRDX6, PRRG2, UGT2B28, ORC5, H2AC17, RO60, PEX19, ALX3, CAMSAP2, NPTXR, MRPL24, ODAM, TREX1, NME5,
UBE2K, SLC22A11, LAD1, MIA3, SORD, COQ8A, LRRC36, LETM1, JMJD4, PLGRKT, BMPR2, PPFIA2, PPFIBP2, ACP3, ATP6V1D, HIPK2, MFN1, CACNA1H, EFNA4, NLRX1, TMPRSS2, STK16, FAM174B, TUT7, HSD17B4,
RAB29, REST, SPECC1L, NALF2
